# KCMF1 (potassium channel modulatory factor 1)

Organism: Homo sapiens
Source: ChEA3 tissue library, lymphatic
Content: genes co-expressed with the factor in samples of this tissue

Co-expressed genes (300):
DNAJC21 YBX1 RRAGC EBAG9 SWAP70 RPP14 IFNGR2 PRXL2C FXR1 SAV1 BAG1 CDV3 PDCD2 RPL22 HNRNPUL2 USP12 RPS11 UBE2R2 NSA2 RPL23 PPP1CC UBTD2 LACTB APEX1 RRP15
NOL7 HNRNPAB SART1 TMEM248 SNX25 RAC1 RDH14 THAP12 MORF4L1 LSM14A GLTP MAP4K4 UBALD2 SREK1IP1 YWHAG UBA2 CCDC112 PABPC4 BOD1 BAZ1B CHMP4B ANKRD16 RILPL2 CFDP1 EIF3E
ZNF639 RAB21 MAPKAP1 GNB1 RRAS2 ALKBH5 RPS25 RSL1D1 UTP14A RPL11 NPM1 GAB2 GSPT1 GGPS1 MOB3B RPL31 RPL12 HNRNPD SET UBE2E1 BAZ1A RUFY1 SMU1 CBX1 FAM168B
RPS15A RPS8 H2AZ2 YWHAH ING2 PHF14 MTIF2 RPL38 KPNA4 DDX18 SNX3 COQ2 GNAI2 LHFPL2 SPG21 RPL27 EIF5B RPL12P10 SNN SNX9 ZC3H7A NACA CCNY HNRNPA3 KHDRBS1
HNRNPH3 STARD7 MPZL1 PRDM4 RPS20 HNRNPA3P1 RPS4X RWDD2B PDLIM1 TPRG1L EIF2A SSB RING1 GTF2E2 UIMC1 FBL ETV6 KPNB1 PPTC7 RPL37 RTF1 SRRD ZNF532 UPF3A GSK3A
MTDH MARCKSL1 SRSF4 KLK1 PTK2 WDR82 ENSA DYNLL2 SLBP TAF15 TSR2 MEX3C SPOP RAB30 NTAN1 OSBPL10 TTC9 RAB1A ATL1 ZSWIM6 RNF115 CCZ1 RPL24 TMEM192 URI1
CCDC50 ING1 NT5C3B ARHGAP24 RPL5 PPM1G CAMTA1 CABLES1 ETV3 ZNF428 SRP9P1 GJC1 PPIG NSRP1 UBL3 MCUR1 ADAMTS6 MRGBP RBM27 AFTPH PFDN2 EBF1 TIPE1 ARL5A DDX50
G3BP2 RPS6 ELAVL1 CSNK1E AHCYL1 KLHDC8B LIMS1 EEF1B2 PM20D2 RPL14 NOM1 DTNBP1 OXSR1 RPL6 UQCRB TNFSF15 ZHX2 BFAR RPL12P15 ELL2P1 FAM89A GDF11 TMEM185B WDR12 PDCL3P5
PSME4 ANP32A NDUFAF2 TMCC1 SNX2 UBE2E2 SFPQ PPIL4 SERPINB9 OLA1 C1QBP RPL22P18 UBE2Q1 PDCD7 CDCA7L EIF3H ZNF329 SYNCRIP RPL7P1 UTP3 EIF4HP1 LYSMD2 AC092106.2 PUS10 TMEM233
CYRIA ARF6 PTPN11 FBXO11 RASSF3 WRNIP1 UTP23 KTN1 TNIP2 DDX42 SMARCC1 CNRIP1 SEC63 BACE2 RP11-36C20.1 CA11 RP11-64B16.2 PELI1 TGIF2 UBE2K RPL30 ALYREF AC009963.5 TRIR ILRUN
SPAG9 MAF1 FAM20B CREBL2 CRK PHF23 PLEKHF2 ANKRD19P SESTD1 CTC-398G3.2 MKRN1 IL13RA1 RP11-305B6.1 RP11-244F12.1 OARD1 KLF3 RP11-613F7.1 PDCL3 GPR161 RPS10-NUDT3 USP7 UTP6 C22orf46P LIPT2 MSANTD3
PEA15 ABCD1P4 DDX21 IL24 BAG5 TSHZ2 ENY2 OSBPL11 HABP4 YTHDC1 SUDS3 UBE2H AGO1 SOBP RBM15B ZBTB18 ANP32B EZR BASP1 EGLN1 TP53BP2 FTH1P2 ANKRD13A PARVB N4BP3
